Organism: Mus musculus
Source: miEAA, miRTarBase mature

microRNAs (5):
mmu-miR-10a-5p, mmu-miR-10b-5p, mmu-miR-124-3p, mmu-miR-126a-5p, mmu-miR-875-3p

microRNA set: Mboat1
